Organism: Homo sapiens
Source: miEAA, miRPathDB GO Cellular component mature

microRNAs (6):
hsa-miR-424-3p, hsa-miR-548ad-3p, hsa-miR-548as-3p, hsa-miR-4697-3p, hsa-miR-148a-3p, hsa-miR-3662

microRNA set: spindle midzone
